extrinsic component of intraperoxisomal membrane
Saccharomyces cerevisiae S288C, Gene Ontology annotations

The component of the intraperoxisomal membrane consisting of gene products and protein complexes that are loosely bound to one of its surfaces, but not integrated into the hydrophobic region.

Identifier: GO:0005780
Synonyms: extrinsic to intraperoxisomal membrane
Parent terms: is a extrinsic component of organelle membrane; part of peroxisomal membrane
Aspect: cellular component
Evidence codes: IEA electronic annotation

Genes annotated directly (1):
- INP1 (Inp1p): located in, IEA
